Organism: Drosophila melanogaster
Source: Alliance of Genome Resources curated wild-type expression

Genes expressed here (8):
- twi (twist): (embryonic stage 6, RNA in situ) PMID:15385159; (embryonic stage 7, RNA in situ) PMID:15385159
- CG12104 (uncharacterized protein): (embryonic stage 8, RNA in situ); (embryonic stage 7, RNA in situ)
- Tsp (Thrombospondin): (embryonic stage 13, RNA in situ) PMID:17482800
- fkh (fork head): (embryonic stage 7, RNA in situ) PMID:15385159; (embryonic stage 6, RNA in situ) PMID:15385159
- CHES-1-like (Checkpoint suppressor 1-like): (embryonic stage 8, RNA in situ); (embryonic stage 7, RNA in situ)
- caup (caupolican): (embryonic stage 8, RNA in situ); (embryonic stage 7, RNA in situ)
- sna (snail): (embryonic stage 7, RNA in situ) PMID:15385159; (embryonic stage 6, RNA in situ) PMID:15385159
- scb (scab): (embryonic stage 13, RNA in situ) PMID:9409675

Structure: proventriculus anlage
A(n) anlage that develops into some proventriculus inclusive primordium.
Identifier: FBbt:00018006
Parent terms: is a developing embryonic structure; is a anlage; part of foregut anlage
